# plant cell line

Organism: Homo sapiens
Source: Harmonizome dataset TISSUES Text-mining Tissue Protein Expression Evidence Scores
Set type: tissue
Association: protein-tissue associations from automated text-mining of biomedical literature
Measurement: association by text-mining

Genes (111):
PRICKLE4, PCDHB3, PCDHA1, SYNRG, SCAMP2, PTX3, IDI1, TBXT, SSBP2, TGIF2, CAPG, SEC13, ZIC4, RECQL, CST2, EMC3, PCDH9, IGF2BP2, TNFSF10, DAAM1, ANGPTL2, IGF2BP1, ZNF217, KLHL27, KIF1A,
PTH1R, GUSB, CNOT1, PTH, FZD7, GIPC1, TGM2, RAP1GAP, ZEB1, ZIC1, TWIST2, HIC1, MAVS, TRIM25, SPA17, CELSR3, EPAS1, NEO1, PLS1, CDH2, CDH1, PCDH11Y, AKT1, CMKLR1, CCNA1,
NAIP, PCDH11X, MSH6, PCSK6, CXCL14, VGF, PCSK7, FOLR2, FSHR, DHFR, AGPS, PTGDR, CXCR6, SPRY1, FOLR1, CST4, ZEB2, ANGPTL4, MAP1LC3B, ARHGDIA, CXCL16, ID3, PTK7, UBE2S, CASP8,
MMP9, FKBP4, SLC10A1, NPC1, RB1, NTF3, ADAM10, SOCS2, TWIST1, MC1R, ERCC1, MUC4, RNASE1, AMD1, CA3, RUNX2, RIGI, PFN2, PTPN1, ID1, ADAM17, ACP3, SCD, PLEK, NTF4,
MYB, TUBA1A, EZR, CCNB1, GLUL, ODC1, FABP4, NPR1, ALPG, BRCA1, TBX1
